# negative regulation of renal albumin absorption (GO:2000533)

Organism: Homo sapiens
Source: miEAA, GO Annotations indirect mature

microRNAs (9):
- hsa-miR-3691-3p
- hsa-miR-1304-3p
- hsa-miR-124-3p
- hsa-miR-1285-5p
- hsa-miR-4257
- hsa-miR-6847-5p
- hsa-miR-5008-5p
- hsa-miR-874-5p
- hsa-miR-5699-5p
